3' overhang single-stranded DNA endonuclease activity
Mus musculus, Gene Ontology annotations

Catalysis of the hydrolysis of ester linkages within 3' overhang single-stranded deoxyribonucleic acid by creating internal breaks.

Identifier: GO:1990599
Synonyms: 3' overhang single-stranded DNA endodeoxyribonuclease activity
Parent terms: is a single-stranded DNA endonuclease activity
Aspect: molecular function
Evidence codes: IBA biological aspect of ancestor; IEA electronic annotation; IMP mutant phenotype; ISO sequence orthology; ISS sequence or structural similarity

Genes annotated directly (6):
- Xrcc1 (X-ray repair complementing 1): contributes to, IMP PMID:14690602
- Xrcc4 (X-ray repair complementing 4): contributes to, IMP PMID:14690602
- Ercc4 (excision repair cross-complementing rodent repair deficiency, complementation group 4): contributes to, IBA; IEA; ISO
- Ercc1 (excision repair cross-complementing rodent repair deficiency, complementation group 1): contributes to, IEA; ISO
- Aste1 (asteroid homolog 1): enables, ISS; IEA; ISO
- Snd1 (staphylococcal nuclease and tudor domain containing 1): enables, IEA; ISS; ISO
